Set: BIOCARTA_PRION_PATHWAY
Species: Mus musculus
Database: MSigDB 2026.2.Mm, BioCarta pathways
Description: Prion Pathway

Members (10):
- Gfap (glial fibrillary acidic protein)
- Dnajb6 (DnaJ heat shock protein family (Hsp40) member B6)
- Aplp1 (amyloid beta precursor like protein 1)
- Bcl2 (B cell leukemia/lymphoma 2)
- Lama1 (laminin, alpha 1)
- Hspa5 (heat shock protein family A (Hsp70) member 5)
- Nfe2l2 (nuclear factor, erythroid derived 2, like 2)
- Lamc1 (laminin, gamma 1)
- Rpsa (ribosomal protein SA)
- Prnp (prion protein)
